# renal cell carcinoma

Organism: Rattus norvegicus
Source: Alliance of Genome Resources disease annotations
Evidence codes: IAGP association of genotype and phenotype; IDA direct assay; IEA electronic annotation; IEP expression pattern; IMP mutant phenotype

A renal carcinoma that has material basis in the lining of the proximal convoluted renal tubule of the kidney.

Associated genes (206):
- Gstm1: implicated via orthology, IEA based on GSTM1 (Hsa)
- Kank1: marker via orthology, IEA based on KANK1 (Hsa)
- Tfrc: marker via orthology, IEA based on TFRC (Hsa)
- Alox12: marker via orthology, IEA based on ALOX12 (Hsa)
- Skp2: marker via orthology, IEA based on SKP2 (Hsa)
- Bcl2: marker via orthology, IEA based on BCL2 (Hsa) | implicated via orthology, IEA based on BCL2 (Hsa)
- Ltf: implicated via orthology, IEA based on LTF (Hsa)
- Cyp1a1: implicated via orthology, IEA based on CYP1A1 (Hsa) | marker, IEP PMID:11115552
- Ctnna1: marker via orthology, IEA based on CTNNA1 (Hsa)
- Spink1: marker via orthology, IEA based on SPINK1 (Hsa)
- Anxa2: marker, IEP PMID:14587099
- Kcnh1 (potassium voltage-gated channel subfamily H member 1): marker via orthology, IEA based on KCNH1 (Hsa)
- Flt1: marker via orthology, IEA based on FLT1 (Hsa)
- Ang2: marker via orthology, IEA based on ANG (Hsa)
- Ccnb1: marker via orthology, IEA based on CCNB1 (Hsa)
- Timp3: marker via orthology, IEA based on TIMP3 (Hsa)
- Pdgfrb: implicated via orthology, IEA based on PDGFRB (Hsa)
- Csf1r: implicated via orthology, IEA based on CSF1R (Hsa)
- Fgf2: marker via orthology, IEA based on FGF2 (Hsa)
- Pdgfra: marker via orthology, IEA based on PDGFRA (Hsa)
- Gstm2: implicated via orthology, IEA based on GSTM1 (Hsa)
- Bmp4: marker via orthology, IEA based on BMP4 (Hsa)
- Fgfr1 (Fibroblast growth factor receptor 1): marker via orthology, IEA based on FGFR1 (Hsa)
- Pten: marker, IEP PMID:22737271 | marker via orthology, IEA based on PTEN (Hsa)
- Havcr1l2: marker via orthology, IEA based on HAVCR1 (Hsa)
- Cad: marker, IEP PMID:7053379
- Smarcc1: marker via orthology, IEA based on SMARCC1 (Hsa)
- Cd46 (CD46 molecule): marker via orthology, IEA based on CD46 (Hsa)
- Egln3: implicated via orthology, IEA based on EGLN3 (Hsa)
- Abcg3l2 (ATP-binding cassette, subfamily G (WHITE), member 3-like 2): implicated via orthology, IEA based on ABCG2 (Hsa)
- Mthfr: implicated via orthology, IEA based on MTHFR (Hsa)
- Kdm4c: implicated via orthology, IEA based on KDM4C (Hsa)
- Erbb4: marker via orthology, IEA based on ERBB4 (Hsa)
- Kras: marker via orthology, IEA based on KRAS (Hsa)
- Pgf: marker via orthology, IEA based on PGF (Hsa)
- Xiap (X-linked inhibitor of apoptosis): marker via orthology, IEA based on XIAP (Hsa)
- Erbb2: marker via orthology, IEA based on ERBB2 (Hsa)
- Comt: implicated via orthology, IEA based on COMT (Hsa)
- Tnfrsf10b: marker via orthology, IEA based on TNFRSF10A (Hsa)
- Txnip: implicated, IDA PMID:15834431
- Tymp: marker via orthology, IEA based on TYMP (Hsa)
- Pdcd1 (programmed cell death 1): marker via orthology, IEA based on PDCD1 (Hsa)
- Stat3: implicated via orthology, IEA based on STAT3 (Hsa) | marker via orthology, IEA based on STAT3 (Hsa)
- Tert: marker via orthology, IEA based on TERT (Hsa)
- Nr3c1: implicated via orthology, IEA based on NR3C1 (Hsa) | marker via orthology, IEA based on NR3C1 (Hsa)
- Birc2: marker via orthology, IEA based on BIRC2 (Hsa)
- Kdm6b: marker via orthology, IEA based on KDM6B (Hsa)
- Fto: implicated via orthology, IEA based on FTO (Hsa)
- Map2k1: implicated via orthology, IEA based on MAP2K1 (Hsa)
- Bmp7: marker via orthology, IEA based on BMP7 (Hsa)
- Bmp6 (bone morphogenetic protein 6): marker via orthology, IEA based on BMP6 (Hsa)
- Fhit: marker via orthology, IEA based on FHIT (Hsa)
- Rassf1: implicated via orthology, IEA based on RASSF1 (Hsa)
- Rnf139: implicated via orthology, IEA based on RNF139 (Hsa)
- Smad4: marker via orthology, IEA based on SMAD4 (Hsa)
- Cdkn2a: implicated, IAGP PMID:11839561 | implicated via orthology, IEA based on CDKN2A (Hsa)
- Timd2: marker via orthology, IEA based on HAVCR1 (Hsa)
- Mlh1: marker via orthology, IEA based on MLH1 (Hsa)
- Igf1r (insulin-like growth factor 1 receptor): marker, IEP PMID:17952403
- Cdkn1b: marker via orthology, IEA based on CDKN1B (Hsa)
- Igfbp7: marker, IEP PMID:10854235
- Igfbp3: marker via orthology, IEA based on IGFBP3 (Hsa)
- Tnf: implicated via orthology, IEA based on TNF (Hsa)
- Pak1: marker via orthology, IEA based on PAK1 (Hsa)
- Arnt: implicated via orthology, IEA based on ARNT (Hsa)
- Btg2: marker via orthology, IEA based on BTG2 (Hsa)
- Rb1: marker via orthology, IEA based on RB1 (Hsa)
- Ctla4: implicated via orthology, IEA based on CTLA4 (Hsa)
- Vegfa (vascular endothelial growth factor A): marker via orthology, IEA based on VEGFA (Hsa)
- Atp5mc2: implicated via orthology, IEA based on ATP5MC2 (Hsa)
- Psmb9: implicated via orthology, IEA based on PSMB9 (Hsa)
- Epas1 (endothelial PAS domain protein 1): marker, IEP PMID:12750296
- Ang: marker via orthology, IEA based on ANG (Hsa)
- Bad: marker via orthology, IEA based on BAD (Hsa)
- Mgp: marker via orthology, IEA based on MGP (Hsa)
- Ccnd1: implicated via orthology, IEA based on CCND1 (Hsa)
- Timp2: marker via orthology, IEA based on TIMP2 (Hsa)
- Ppat: marker, IEP PMID:476627
- Ptgs2: marker via orthology, IEA based on PTGS2 (Hsa) | marker, IEP PMID:12708469
- Terc (telomerase RNA component): marker via orthology, IEA based on TERC (Hsa)
- RT1-Db2: implicated via orthology, IEA based on HLA-DRB1 (Hsa)
- Apc: implicated via orthology, IEA based on APC (Hsa)
- Bcl2l1: marker via orthology, IEA based on BCL2L1 (Hsa)
- Rela: marker via orthology, IEA based on RELA (Hsa)
- Pld2: marker via orthology, IEA based on PLD2 (Hsa)
- Dll4: marker via orthology, IEA based on DLL4 (Hsa)
- Flcn: implicated via orthology, IEA based on FLCN (Hsa) | implicated, IAGP PMID:14769940; IMP PMID:16369488
- Mir31: marker via orthology, IEA based on MIR31 (Hsa)
- Abcg3: implicated via orthology, IEA based on ABCG2 (Hsa)
- Nf2: implicated via orthology, IEA based on Nf2 (Mmu)
- Atp5mc2l2: implicated via orthology, IEA based on ATP5MC2 (Hsa)
- Amacr: marker via orthology, IEA based on AMACR (Hsa)
- Tlr9: marker via orthology, IEA based on TLR9 (Hsa)
- Abcb1b: marker via orthology, IEA based on ABCB1 (Hsa) | implicated via orthology, IEA based on ABCB1 (Hsa)
- Il4r: implicated via orthology, IEA based on IL4R (Hsa)
- Pbrm1: implicated via orthology, IEA based on PBRM1 (Hsa)
- Agtr1b: marker via orthology, IEA based on AGTR1 (Hsa)
- Hnf1a: implicated via orthology, IEA based on HNF1A (Hsa)
- Agtr2: marker via orthology, IEA based on AGTR2 (Hsa)
- Kdm6a: marker via orthology, IEA based on KDM6A (Hsa)
- Thrb: implicated via orthology, IEA based on THRB (Hsa)
- Cdkn2b: implicated, IAGP PMID:10391689 | implicated via orthology, IEA based on CDKN2A (Hsa)
- C4b: implicated via orthology, IEA based on C4B (Hsa)
- Lep: marker via orthology, IEA based on LEP (Hsa)
- Klk6: marker via orthology, IEA based on KLK6 (Hsa)
- Thra: implicated via orthology, IEA based on THRA (Hsa)
- Cdc14b: marker via orthology, IEA based on CDC14B (Hsa)
- Gsr: marker via orthology, IEA based on GSR (Hsa)
- Akt3: implicated via orthology, IEA based on AKT3 (Hsa)
- Abcg3l4: implicated via orthology, IEA based on ABCG2 (Hsa)
- Hoxb13: implicated via orthology, IEA based on HOXB13 (Hsa)
- Pfas: marker via orthology, IEA based on PFAS (Hsa)
- Mmp3 (matrix metallopeptidase 3): implicated via orthology, IEA based on MMP3 (Hsa)
- Aurka: marker via orthology, IEA based on AURKA (Hsa)
- Jup: implicated via orthology, IEA based on JUP (Hsa)
- Ccne1: marker via orthology, IEA based on CCNE1 (Hsa)
- Vhl: implicated via orthology, IEA based on VHL (Hsa)
- Frs2 (fibroblast growth factor receptor substrate 2): marker via orthology, IEA based on FRS2 (Hsa)
- Tp73: implicated via orthology, IEA based on TP73 (Hsa)
- Sparc: marker via orthology, IEA based on SPARC (Hsa)
- Angpt1: marker via orthology, IEA based on ANGPT1 (Hsa)
- Agtr1a: marker via orthology, IEA based on AGTR1 (Hsa)
- Wnt11: marker via orthology, IEA based on WNT11 (Hsa)
- Smad2: marker via orthology, IEA based on SMAD2 (Hsa)
- Cd44: marker via orthology, IEA based on CD44 (Hsa)
- Ca9: marker via orthology, IEA based on CA9 (Hsa) | implicated via orthology, IEA based on CA9 (Hsa)
- Mmp1: implicated via orthology, IEA based on MMP1 (Hsa)
- Cdh1: implicated via orthology, IEA based on CDH1 (Hsa)
- Xrcc1: implicated via orthology, IEA based on XRCC1 (Hsa)
- Tfe3: implicated via orthology, IEA based on TFE3 (Hsa)
- Pcna (proliferating cell nuclear antigen): marker via orthology, IEA based on PCNA (Hsa)
- Bak1: marker via orthology, IEA based on BAK1 (Hsa)
- Nrp1 (neuropilin 1): marker via orthology, IEA based on NRP1 (Hsa)
- Tgfb1: implicated via orthology, IEA based on TGFB1 (Hsa) | marker via orthology, IEA based on TGFB1 (Hsa)
- Wif1: implicated via orthology, IEA based on WIF1 (Hsa)
- Slc49a4: implicated via orthology, IEA based on SLC49A4 (Hsa)
- Egln2: implicated via orthology, IEA based on EGLN2 (Hsa)
- Gstp1 (glutathione S-transferase pi 1): marker via orthology, IEA based on GSTP1 (Hsa)
- Birc5: marker via orthology, IEA based on BIRC5 (Hsa)
- Cdk2: implicated via orthology, IEA based on CDK2 (Hsa)
- Adgrb1: marker via orthology, IEA based on ADGRB1 (Hsa)
- Il1rn: implicated via orthology, IEA based on IL1RN (Hsa)
- Manf (mesencephalic astrocyte-derived neurotrophic factor): implicated via orthology, IEA based on MANF (Hsa)
- Kit (KIT proto-oncogene receptor tyrosine kinase): implicated via orthology, IEA based on KIT (Hsa)
- Nnmt: marker via orthology, IEA based on NNMT (Hsa)
- Timp4: marker via orthology, IEA based on TIMP4 (Hsa)
- Ghrh: implicated via orthology, IEA based on GHRH (Hsa)
- Fn1: marker via orthology, IEA based on FN1 (Hsa)
- Sfrp1: marker via orthology, IEA based on SFRP1 (Hsa)
- Egln1: implicated via orthology, IEA based on EGLN1 (Hsa)
- Cdk4: marker via orthology, IEA based on CDK4 (Hsa)
- Bik: marker via orthology, IEA based on BIK (Hsa)
- Atp5mc2l1: implicated via orthology, IEA based on ATP5MC2 (Hsa)
- Anxa1: marker, IEP PMID:14587099
- Cd46l1: marker via orthology, IEA based on CD46 (Hsa)
- Met: implicated via orthology, IEA based on MET (Hsa)
- Tnfrsf1a: marker via orthology, IEA based on TNFRSF1A (Hsa)
- Crp: marker via orthology, IEA based on CRP (Hsa)
- St14: marker via orthology, IEA based on ST14 (Hsa)
- Lnpep: marker via orthology, IEA based on LNPEP (Hsa)
- Mapk1 (mitogen activated protein kinase 1): implicated via orthology, IEA based on MAPK1 (Hsa)
- Muc1: marker via orthology, IEA based on MUC1 (Hsa)
- Mmp1b: implicated via orthology, IEA based on MMP1 (Hsa)
- Casp3: marker via orthology, IEA based on CASP3 (Hsa)
- Havcr1: marker via orthology, IEA based on HAVCR1 (Hsa)
- Cav1: marker via orthology, IEA based on CAV1 (Hsa)
- Havcr1l1: marker via orthology, IEA based on HAVCR1 (Hsa)
- Insr: marker via orthology, IEA based on INSR (Hsa)
- Tsc2: implicated, IMP PMID:18695678; IAGP PMID:10029074
- Ctnnb1: marker via orthology, IEA based on CTNNB1 (Hsa)
- Tnfrsf1b: marker via orthology, IEA based on TNFRSF1B (Hsa)
- Gstt1: implicated via orthology, IEA based on GSTT1 (Hsa)
- Afp: marker via orthology, IEA based on AFP (Hsa)
- Akt1: marker via orthology, IEA based on AKT1 (Hsa)
- Spink1l: marker via orthology, IEA based on SPINK1 (Hsa)
- Msh2: marker via orthology, IEA based on MSH2 (Hsa)
- Hif1a: marker via orthology, IEA based on HIF1A (Hsa)
- Abcb1a: marker via orthology, IEA based on ABCB1 (Hsa) | implicated via orthology, IEA based on ABCB1 (Hsa)
- Havcr2: implicated via orthology, IEA based on HAVCR2 (Hsa)
- Fas: implicated via orthology, IEA based on FAS (Hsa)
- Tp53: marker via orthology, IEA based on TP53 (Hsa)
- Ptgs1: marker, IEP PMID:12708469
- Mok (MOK protein kinase): marker via orthology, IEA based on MOK (Hsa)
- RT1-Db1: implicated via orthology, IEA based on HLA-DRB1 (Hsa)
- Vegfc: marker via orthology, IEA based on VEGFC (Hsa)
- Pmepa1: marker via orthology, IEA based on PMEPA1 (Hsa)
- Hnf1b: implicated via orthology, IEA based on HNF1B (Hsa)
- Mmp9 (matrix metallopeptidase 9): marker via orthology, IEA based on MMP9 (Hsa)
- Plau: marker via orthology, IEA based on PLAU (Hsa)
- Nme1: marker via orthology, IEA based on NME1 (Hsa)
- Birc3: marker via orthology, IEA based on BIRC3 (Hsa)
- Jun: marker via orthology, IEA based on JUN (Hsa)
- Timp1: marker via orthology, IEA based on TIMP1 (Hsa)
- Pdpn: marker via orthology, IEA based on PDPN (Hsa)
- Egfr: marker via orthology, IEA based on EGFR (Hsa)
- Myc: marker via orthology, IEA based on MYC (Hsa) | marker, IEP PMID:18055543
- Bsg: marker via orthology, IEA based on BSG (Hsa)
- Mtor (mechanistic target of rapamycin kinase): marker via orthology, IEA based on MTOR (Hsa)
- Ccnd3: marker via orthology, IEA based on CCND3 (Hsa)
- Abcg2: implicated via orthology, IEA based on ABCG2 (Hsa)
- C4a: implicated via orthology, IEA based on C4A (Hsa)
- Pik3r1: marker via orthology, IEA based on PIK3R1 (Hsa)
- Mmp2: marker via orthology, IEA based on MMP2 (Hsa)
- Il2: implicated via orthology, IEA based on IL2 (Hsa)
- Vwf: marker via orthology, IEA based on VWF (Hsa)
- Ogg1 (8-oxoguanine DNA glycosylase): marker, IEP PMID:18218111 | implicated via orthology, IEA based on OGG1 (Hsa)

Further genes annotated to more specific terms (34):
- Ackr3 (atypical chemokine receptor 3)
- Ager (advanced glycosylation end product-specific receptor)
- Atp5pb (ATP synthase peripheral stalk-membrane subunit b)
- Atp5po (ATP synthase peripheral stalk subunit OSCP)
- Bax (BCL2 associated X, apoptosis regulator)
- Bax-ps2 (BCL2-associated X protein, pseudogene 2)
- Cxcl12 (C-X-C motif chemokine ligand 12)
- Cxcr1 (C-X-C motif chemokine receptor 1)
- Cxcr4 (C-X-C motif chemokine receptor 4)
- Ddr1 (discoidin domain receptor tyrosine kinase 1)
- Eng (endoglin)
- Ep300 (EP300 lysine acetyltransferase)
- F2 (coagulation factor II, thrombin)
- Gata1 (GATA binding protein 1)
- Gata2 (GATA binding protein 2)
- Iscu (iron-sulfur cluster assembly enzyme)
- Kat8 (lysine acetyltransferase 8)
- Map3k8 (mitogen-activated protein kinase kinase kinase 8)
- Mir210 (microRNA 210)
- Mmp12 (matrix metallopeptidase 12)
- Pak4 (p21 (RAC1) activated kinase 4)
- Pak6 (p21 (RAC1) activated kinase 6)
- Pdgfb (platelet derived growth factor subunit B)
- Pml (PML nuclear body scaffold)
- Ppbp (pro-platelet basic protein)
- Prcc (proline rich mitotic checkpoint control factor)
- Setd2 (SET domain containing 2, histone lysine methyltransferase)
- Smarcb1 (SWI/SNF related BAF chromatin remodeling complex subunit B1)
- Srsf1 (serine and arginine rich splicing factor 1)
- Srsf2 (serine and arginine rich splicing factor 2)
- Srsf4 (serine and arginine rich splicing factor 4)
- Srsf5 (serine and arginine rich splicing factor 5)
- Srsf6 (serine and arginine rich splicing factor 6)
- Srsf7 (serine and arginine rich splicing factor 7)

Identifier: DOID:4450
Synonyms: adenocarcinoma of kidney; chromophil renal cell carcinoma; Grawitz tumor; hypernephroid carcinoma; hypernephroid carcinomas; hypernephroma
Parent terms: is a adenocarcinoma; is a renal carcinoma
Child terms with annotated genes: hereditary renal cell carcinoma (1); papillary renal cell carcinoma (4); clear cell renal cell carcinoma (44); chromophobe renal cell carcinoma (1)
